Organism: Homo sapiens
Source: ChEA3 tissue library, endocrine glands
Content: genes co-expressed with the factor in samples of this tissue

Co-expressed genes (300):
RP11-822E23.6 STUM RP11-320P11.1 RP11-106E7.1 RP1-131F15.2 RP11-95J11.1 GAPDHP39 ELOA3DP ASB9P1 ELOA3BP RP1-3E10.2 CRYBG3 ANKRD30BL CTD-2553L13.7 RPL17P17 CTD-2007H13.1 RP3-388M5.8 RP11-317B17.4 RP11-73M18.11 KIAA1671 RP11-482L11.1 SSR1P1 SDHCP2 AP000769.1 SNX18P2
SLC2A3P2 RP11-73E6.2 FRAS1 MYO5C SNX18P3 TEX47 ERVW-1 SLC2A3P4 ZNF354B SMG1P5 ZC3H11D AMZ2P2 RP11-220I1.4 ELOA3P DNAH6 MDN1 TULP4 ULK4 NDUFA3P2 UTRN TAF1 HECTD4 EEF1DP3 HMGN2P28 LRP1B
B4GALNT2 KB-1562D12.2 USP54 SMG1P1 NBPF12 RP11-137L10.5 HTR1DP1 TRMT44 AC104058.1 RP11-134E15.1 RP11-632K20.7 ATP9B DNM1P47 APOL4 ZNF808 RPL23AP40 KIAA1217 SASH1 ADGB LRP2 ZNF859P SETBP1 DOCK1 SYNE2 ACOT11
BP-2171C21.5 DGKI NAV2 DDX18P5 DNAH7 NEBL LRRC37A4P HERC1 RP11-342F17.1 GLG1 ZNF736 DDX3P1 RP11-164H5.1 CARINH ZNF471 ALMS1 MRPS21P9 CHMP4BP1 SACK1F RP11-10G15.4 RP11-317F20.2 SCUBE3 OR2A3P NRSN1 SETX
FSIP2 ZNF507 RP11-98J23.2 DUXB SNX18P1Y AC005539.2 ZNF814 COL4A3 OR2A7 MYO9A SACK1A ANKRD18A AC006116.20 OTUD4P1 RP11-793H13.12 CREB3L2 SPTLC3 KMT2C PATJ GAS2L1P1 ZNF727 AC007679.4 RREB1 VPS13D NR3C2
NSD1 CHD6 CAPS2 GCNT1P1 SPEN KHDRBS2 SLC5A3 LRIG2 TRRAP RP5-1100E15.4 PRTG ZNF532 RGS8 CDON SPECC1L U51561.1 GLIS3 FAM228B RABGAP1 YLPM1 NMNAT1P1 RP5-1041C10.3 RP11-427P5.2 SPG11 HLA-L
CEP192 GRHL2 RP11-528A10.2 FOXB2 REL RP11-124L9.2 RP11-526A4.1 IGSF9B GOLGB1 KIAA0825 NBPF9 NOPCHAP1 CICP14 CUBN STK33 VPS53 EIF5A2P1 KMT2A KANK1 ELMO1 PCM1 KATNIP AF131215.1 ERCC6 KIAA1328
CTNND1 AL513122.2 EFCAB6 AKAP13 TSGA10 CPLANE1 XXBAC-B562F10.11 ENPP7P10 CEP128 WDR7 MTR LRP8 ZNF804B SNED1 RP5-1115A15.2 MED28P3 LIMD1 EP300 CTD-2542C24.14 ITPR1 NCOR1 THADA ARHGEF34P CELSR2 BMP2KL
ZNF250 MAGI1 RP11-162G10.1 ATXN1 BPTF RP11-290H9.2 WDR72 UHRF2P1 RASEF RP11-550I24.3 ARAP2 FRK LRIG3 KLHL3 TRMT9B COL4A4 CDC42EP3P1 GTF2I AC002400.1 RYR2 AC003989.4 CYP51A1P3 LONP2 SMAD2 ZNF721
ARID1B STARD13 MSH3 OR52B6 TNRC6B ZSCAN30 RP11-665C16.1 SLC68A2P IQCH RALGAPA2 RP11-384L8.2 GTF2IRD2B RP11-419L20.2 NBPF14 RPS16P5 DDX10P1 UBE2CP1 CTA-331F8.1 INO80D RBP2 RPL7AP10 PRDM11 RP11-655B23.1 ADAM18 ENPP7P8
ZNF772 YBX1P3 EPB41L4A HERC2 SLA VPS13C AF011889.5 CTC-470E21.1 ALPK1 NAV1 RP11-308D16.2 FGD6 GTF3C1 ATXN3 PRDM2 NANOGP4 RP11-403I13.10 BAZ2B RPAP2 CLUHP3 AC124312.1 FAM241A NOTCH2NLA BIRC6 SORL1
BICRAL HEG1 AAK1 INTU OR5C1 HECTD1 MYCBP2 MAGI3 CFAP70 DYNAP ANKRD6 EPB41L5 SLC45A4 CTC-493P15.2 AKR1B15 POLR3DP1 PFKFB2 SCAF8 RP11-376N17.4 ASAP2 SPTAN1 BBS9 ZNF132 ZNF91 TMF1

Transcription factor: FEZF2 (FEZ family zinc finger 2)
